microRNA set: membrane biogenesis (GO:0044091)
Species: Mus musculus
Database: miEAA, GO Annotations indirect mature

microRNAs (8):
mmu-miR-15a-5p mmu-miR-17-5p mmu-miR-190a-5p mmu-miR-26a-5p mmu-miR-380-3p mmu-miR-743a-3p mmu-miR-743b-3p mmu-miR-7b-5p
